Disease: peeling skin syndrome 5
Species: Rattus norvegicus
Database: Rat Genome Database disease ontology annotations
Description: A peeling skin syndrome that has material basis in homozygous mutation in the SERPINB8 gene on chromosome 18q22.1.
Identifier: DOID:0070524
Synonyms: PSS5; SERPINB8-RELATED CONDITION
Parent terms: is a peeling skin syndrome
Evidence codes: ISO sequence orthology

Genes annotated directly (1):
- Serpinb8 (serpin family B member 8): ISO from OMIM; ISO from ClinVar PMID:25741868
